# MOXIFLOXACIN

Organism: Homo sapiens
Source: Harmonizome dataset DGIdb Drug Targets 2026
Set type: drug
Association: protein-drug associations by data aggregation and curation
Measurement: association by data aggregation

A quinolone that consits of 4-oxo-1,4-dihydroquinoline-3-carboxylic acid bearing a cyclopropyl substituent at position 1, a fluoro substitiuent at position 6, a (4aS,7aS)-octahydro-6H-pyrrolo[3,4-b]pyridin-6-yl group at position 7 and a methoxy substituent at position 8. A member of the fluoroquinolone class of antibacterial agents. (Chemical Entities of Biological Interest Ontology, CHEBI_63611)

Genes (7):
KCNE2 KCNE1 HLA-B UGT1A1 SLCO1B1 G6PD KCNH2

Link: https://dgidb.org/results?searchType=drug&searchTerms=MOXIFLOXACIN
